Organism: Homo sapiens
Source: Harmonizome dataset GO Molecular Function Annotations 2015
Set type: molecular function

Genes (1442):
A2M, ABAT, ABCA1, ABCD1, ABI2, ABL1, ACAP2, ACAT1, ACD, ACE, ACIN1, ACSL3, ACTA2, ACTB, ACTG1, ACVR1B, ACVRL1, ADAM10, ADAM9, ADAMTS4, ADAMTSL4, ADCY10, ADCY2, ADCY5, ADCY6,
ADCYAP1R1, ADIPOR1, ADORA2A, ADRA2A, ADRB2, ADRM1, AFDN, AGO1, AGO2, AICDA, AKAP11, AKAP12, AKAP13, AKAP5, AKAP6, AKAP7, AKAP8L, AKIRIN2, AKT1, AKTIP, ALB, ALDOB, ALPI, ALS2, ALS2CL,
AMBRA1, ANAPC2, ANAPC4, ANAPC5, ANAPC7, ANK1, ANK2, ANKFY1, ANKLE2, ANKRA2, ANKRD1, ANKRD2, ANKRD27, ANP32B, ANXA2, AP1B1, AP1G1, AP2A1, AP2A2, AP3B1, AP3M1, APBA3, APC, APOA1, APOA5,
APOB, APOC2, APP, APPL1, AR, ARF6, ARFIP2, ARHGAP4, ARHGEF16, ARHGEF2, ARHGEF7, ARIH1, ARPP19, ARRB1, ARRB2, ASB4, ATF2, ATF7, ATG13, ATG3, ATP1A1, ATP1B1, ATP1B2, ATP1B3, ATP2A2,
ATP2B4, ATP5IF1, ATP6AP1, ATP6AP2, ATP6V0A1, ATP6V0A2, ATP6V0A4, ATP6V0C, ATP6V1E1, ATP6V1G1, ATP6V1G3, ATXN3, ATXN3L, AURKA, AVPR1A, AVPR1B, AXIN1, AXIN2, BACE1, BAD, BAG5, BAG6, BARD1, BCAR1, BCAS3,
BCHE, BCL10, BCL2, BCL2L1, BCL2L14, BCOR, BCR, BDKRB2, BHLHE41, BICD1, BICD2, BICDL1, BICDL2, BID, BIN1, BIRC5, BIRC7, BIRC8, BLTP3A, BLZF1, BNIP3, BORA, BRAF, BRCA1, BRCA2,
BRK1, BRMS1, BRMS1L, BRSK1, BRSK2, BTG1, C10orf90, C15orf62, C1QBP, C9orf72, CAB39, CACNA1C, CACNB3, CACNB4, CACUL1, CAD, CADPS, CALR, CAMK2D, CAMK2N1, CAMK2N2, CAMTA2, CARHSP1, CASC3, CASP10,
CASP2, CASP8, CASP9, CAT, CAV1, CAV3, CAVIN2, CAVIN3, CBX1, CBX3, CBX4, CBX5, CCAR2, CCBE1, CCDC50, CCDC88A, CCNA1, CCNA2, CCNB1, CCNB2, CCNB3, CCNC, CCND1, CCND2, CCND3,
CCNE1, CCNH, CCNK, CCNL1, CCNL2, CCNQ, CCNT1, CCNT2, CCNY, CCNYL1, CCT2, CD226, CD24, CD28, CD3E, CD4, CD40, CD70, CD74, CD8A, CDC20, CDC25A, CDC25B, CDC25C, CDC27,
CDC34, CDC37, CDC42, CDC42BPB, CDC42EP1, CDC42EP2, CDC42EP3, CDC42EP4, CDC42EP5, CDC6, CDC73, CDH1, CDH2, CDH5, CDK2AP1, CDK5R1, CDK5RAP1, CDK5RAP2, CDK5RAP3, CDKL5, CDKN1A, CDKN1B, CDKN2A, CDKN2B, CDKN2C,
CDKN2D, CEBPA, CEP152, CEP250, CEP43, CEP68, CFLAR, CFTR, CHCHD3, CHEK2, CHIA, CHL1, CHM, CHML, CHMP4A, CHP1, CIB1, CIMAP3, CIT, CITED2, CLTC, CLU, CNOT12, CNPPD1, CNST,
CNTLN, CNTNAP2, COMP, COTL1, CPAP, CRADD, CRB2, CREB1, CRY1, CRY2, CSE1L, CSF1R, CSF3, CSK, CSPG4, CSRNP2, CST3, CSTA, CSTB, CTNNB1, CTNNBL1, CTNND1, CTR9, CTSC, CTTNBP2NL,
CUL1, CUL2, CUL3, CUL4A, CUL4B, CUL5, CUL7, CUL9, CUTA, CXCR4, CYB5A, CYFIP1, CYLD, CYP1A1, CYP1A2, CYP2A6, CYP2C19, CYP2E1, CYP3A4, DAAM1, DAAM2, DAB2IP, DACT1, DACT2, DACT3,
DAOA, DAPK3, DAXX, DBF4B, DCX, DDC, DDRGK1, DDX5, DENND5A, DERL1, DFFB, DGKI, DGKQ, DHCR24, DHX36, DIAPH1, DIAPH2, DIAPH3, DIO2, DIRAS1, DIS3L, DIXDC1, DLG1, DLG3, DLG4,
DMBT1, DMD, DMXL2, DNAJA1, DNAJB1, DNAJC10, DNM1, DNM1L, DNM2, DNMT3L, DOCK10, DOCK11, DOCK4, DOCK7, DOCK9, DOK7, DPP4, DPYSL2, DRC4, DSP, DTX1, DUSP12, DUSP19, DUSP2, DVL1,
DVL3, DYM, DYNLL1, DZIP3, ECM1, ECT2, EEF1A1, EEF1A2, EEF2, EGFR, EGLN1, EGR1, EGR2, EHD1, EHHADH, EID1, EIF2AK3, EIF4E2, ELANE, ELAVL1, ELFN1, ELFN2, ELL, ELOB, ELP1,
ELP2, ELP3, ELP4, EMP2, ENSA, EPAS1, EPHA1, EPS8, ERBB2, ERC1, ERN1, ERRFI1, ESR1, ESR2, ETS1, EVI5, EVI5L, EXOC2, EXOC4, EXOC5, EXOC8, F3, FADD, FAF1, FAF2,
FANCD2, FANCI, FANCL, FAP, FAS, FBXL2, FBXO5, FBXO7, FBXW5, FBXW7, FCRL6, FER, FEZ1, FGD1, FGD2, FGD3, FGD4, FGD5, FGD6, FGR, FHIT, FKBP1A, FLNA, FLOT1, FLOT2,
FLT4, FMNL1, FMNL2, FMNL3, FN1, FOXL2, FOXM1, FOXO1, FOXO3, FOXO4, FOXP3, FURIN, FXYD3, FXYD4, FXYD7, FZD4, FZD5, FZD6, FZD8, GABARAPL2, GATA6, GCHFR, GCK, GCKR, GCLM,
GCM1, GCSAM, GCSH, GDF3, GDI1, GDI2, GFAP, GGA2, GGA3, GHR, GLI3, GLMN, GLRX3, GMNN, GMPS, GNAT1, GNB1, GNB2, GNB3, GOLGA2, GOLGA4, GOLGA5, GOLPH3, GPIHBP1, GPR37,
GPRC5B, GRB2, GRB7, GRIK2, GRIN1, GRIN3A, GRK5, GSG1, GSK3A, GSK3B, GSTM1, GSTM2, GSTM3, GSTM4, GSTP1, GTF2I, GYS1, H1-5, H2AX, HACD2, HACD3, HACD4, HACE1, HAND1, HAUS7,
HDAC1, HDAC10, HDAC2, HDAC3, HDAC4, HDAC5, HDAC6, HDAC7, HDAC9, HDHD2, HERC2, HES1, HEY2, HIC1, HIF1A, HINFP, HINT1, HK3, HLCS, HM13, HMGA1, HMOX1, HNRNPA0, HNRNPUL1, HOXA10,
HOXA9, HPS6, HRC, HSP90AB1, HSP90B1, HSPA2, HSPA5, HSPA6, HSPA8, HSPA9, HSPB1, HSPD1, HYAL2, IBTK, IFNAR2, IGBP1, IGF2R, IGSF9B, IKBKB, IKBKG, IL12RB2, IL1R1, IL31RA, IL6R, ILK,
INF2, INS, INSL3, INSM1, IPO11, IPO13, IPO4, IPO5, IPO7, IPO8, IPO9, IQCB1, IQGAP1, IQGAP2, IQGAP3, IRS1, IRS2, ITGA1, ITGA3, ITGAV, ITGB1, ITGB1BP1, ITGB2, ITGB3, ITPKA,
JAK1, JAK2, JAK3, JAKMIP1, JAKMIP2, JAKMIP3, JKAMP, JTB, JUN, JUND, JUP, KAT2A, KAT2B, KAT8, KCNA5, KCNH2, KCNN4, KCNQ1, KCTD13, KDM1A, KDM4A, KDM4C, KIF11, KIF13B, KIF14,
KIF16B, KIF20A, KIF3B, KIT, KIZ, KMT2E, KPNA2, KPNB1, KRT79, KSR1, LAMB1, LAMP1, LAMP2, LAT, LATS1, LAX1, LCK, LCN2, LDB1, LDB2, LDB3, LDHB, LILRB1, LIMS1, LIPE,
LLGL1, LMNB1, LONP1, LONP2, LPIN1, LRP1, LRPAP1, LRRK2, LSM2, LTBR, LUC7L2, LYN, MACROH2A1, MAD2L2, MAF1, MAGEA1, MAGEC2, MAGI2, MALT1, MAML1, MAP2K1, MAP2K3, MAP2K4, MAP2K6, MAP2K7,
MAP3K1, MAP3K11, MAP3K12, MAP3K13, MAP3K2, MAP3K5, MAP4K2, MAPK1, MAPK3, MAPK4, MAPK6, MAPK7, MAPK8, MAPK8IP1, MAPK8IP2, MAPK8IP3, MAPK9, MAPKAP1, MAPKAPK2, MAPKAPK3, MAPKAPK5, MAPT, MARCHF5, MARCHF6, MARCKS,
MARVELD3, MAST2, MASTL, MAT2B, MAVS, MBP, MC1R, MC4R, MDM2, MDM4, MEF2A, MEF2C, MEF2D, MET, METTL21A, MFN2, MICAL1, MICAL2, MICAL3, MICALL1, MICALL2, MID1, MIDN, MLEC, MLKL,
MLPH, MOAP1, MOB1B, MOB4, MS4A2, MSH2, MSH3, MSN, MST1R, MTF1, MUL1, MVP, MYH6, MYO1C, MYO5A, MYO5B, MYOCD, MYOD1, MYOZ2, MYRIP, N4BP2L2, NACC2, NAE1, NBEA, NBR1,
NCF2, NCKAP1, NCOA1, NCOA6, NCOR1, NCOR2, NCS1, NDRG1, NDUFAF7, NDUFS7, NEDD4, NEDD8, NEFH, NEFL, NEK2, NEK6, NEK9, NET1, NFATC1, NFKBIA, NFRKB, NGFR, NHERF1, NHERF2, NIPBL,
NKD2, NKX2-1, NKX3-1, NLK, NLRP1, NOD2, NOL3, NOP14, NOS1AP, NOTCH1, NOTCH3, NOX1, NOXA1, NOXO1, NPC1L1, NPC2, NPM1, NPM2, NPR1, NR1H2, NR2C1, NR2E1, NR5A1, NRIP1, NSF,
NUDT21, NXT1, OCRL, OPTN, OS9, OTUB1, P4HB, PA2G4, PACRG, PAF1, PAFAH1B1, PAK1, PAK2, PAK3, PANX1, PARD3, PARD6A, PARK7, PARN, PARP1, PARP16, PARP4, PAWR, PAX6, PCBP2,
PCCA, PCF11, PCNA, PDCD10, PDCD2, PDE3B, PDE4D, PDE4DIP, PDE6D, PDGFRB, PDLIM5, PDPK1, PEBP1, PER1, PER2, PER3, PEX19, PEX26, PEX5, PEX5L, PEX7, PFKFB1, PFKFB2, PFKL, PFKM,
PFN1, PGAM1, PGR, PHACTR1, PHACTR3, PHACTR4, PHB1, PHF6, PHKG1, PHLDB3, PHRF1, PIAS1, PIAS2, PIAS3, PIAS4, PICK1, PIH1D2, PIK3IP1, PIK3R1, PIK3R2, PIN1, PINK1, PIP5K1A, PIWIL1, PJA2,
PKD1, PKD2, PKIA, PKN1, PKN2, PKP2, PLAUR, PLCB1, PLCE1, PLCG1, PLEK, PLIN5, PLK1, PLN, PLSCR1, PLSCR4, PML, POLA1, POLB, POLG, POLR2A, POR, POT1, POU5F1, PPARA,
PPARG, PPARGC1A, PPEF2, PPIB, PPME1, PPP1CB, PPP1CC, PPP1R12A, PPP1R15A, PPP1R16B, PPP1R18, PPP1R21, PPP1R26, PPP1R27, PPP1R35, PPP1R36, PPP1R37, PPP1R3B, PPP1R3C, PPP1R3D, PPP1R3F, PPP1R3G, PPP1R9B, PPP2R5A, PPP3CA,
PPP3CB, PPP6R1, PPP6R3, PRC1, PRDM1, PRDX3, PREX1, PRIMA1, PRKAA1, PRKAB1, PRKACA, PRKACB, PRKAG1, PRKAG2, PRKAG3, PRKAR1A, PRKAR1B, PRKAR2A, PRKAR2B, PRKCA, PRKCB, PRKCD, PRKCE, PRKCH, PRKCSH,
PRKCZ, PRKDC, PRKN, PRKRA, PRKRIP1, PRPSAP1, PRR5L, PRTN3, PSTPIP1, PTEN, PTGS2, PTK2, PTK2B, PTPA, PTPN1, PTPN11, PTPN2, PTPN22, PTPN23, PTPN3, PTPN6, PTPRC, PTPRJ, PTPRK, PTPRN,
PTPRR, PUS7, PXN, PYCARD, RAB11FIP1, RAB11FIP2, RAB11FIP3, RAB11FIP4, RAB11FIP5, RAB13, RAB34, RAB3A, RAB3D, RAB3GAP1, RAB3GAP2, RAB7A, RAB8A, RABGAP1, RABGAP1L, RABGEF1, RABGGTA, RABGGTB, RAC1, RACGAP1, RACK1,
RAD18, RAD23A, RAD51, RAD54L2, RAD9A, RAF1, RALA, RALB, RALBP1, RANBP1, RANBP10, RANBP17, RANBP2, RANBP3, RANBP9, RANGRF, RAP1A, RAP1GAP, RAPGEF2, RAPGEF4, RAPGEF6, RARA, RASA1, RASD2, RASGRP3,
RB1, RB1CC1, RBBP4, RBSN, RBX1, RCC2, RECQL5, RELA, RFC5, RFFL, RFXANK, RGCC, RGL3, RGP1, RGPD8, RGS14, RHEB, RHOBTB3, RHOD, RHOH, RIC1, RICTOR, RILP, RIMS1, RIMS2,
RIN1, RIN3, RIPK1, RNF138, RNF139, RNF180, RNF20, RNF31, RNF34, RNF40, RNF41, RNF8, ROCK1, ROCK2, ROS1, RPA2, RPH3A, RPH3AL, RPRD1B, RPS19, RPS19BP1, RPS2, RPS3, RPS6, RPS6KA3,
RPS6KA4, RPTOR, RRN3, RTKN, RTRAF, RUSC2, RXRA, RYR1, RYR2, S100A1, SART3, SASH1, SAXO4, SBF2, SCAF8, SCAMP3, SCARB2, SCN5A, SDC4, SDF2L1, SELE, SELENOS, SELL, SERPINA1, SERPINA5,
SERPINB12, SERPINB13, SERPINB3, SERPINB4, SERPINB6, SERPINB9, SERPINC1, SERPINE1, SERPINF2, SETMAR, SFI1, SFN, SFPQ, SGO1, SGSM2, SGSM3, SH2D4A, SH3BP4, SH3GL1, SH3RF2, SH3YL1, SHC1, SHC2, SHC3, SHC4,
SHOC2, SHTN1, SIAH2, SIRT1, SIRT2, SIRT3, SIT1, SIX3, SKAP1, SKI, SLC12A4, SLC12A7, SLC18A2, SLC22A8, SLC26A9, SLC27A2, SLC2A1, SLC67A1, SLC6A3, SLC6A4, SLC9A1, SLN, SLPI, SMAD1, SMAD2,
SMAD3, SMAD5, SMAD6, SMAD7, SMARCA4, SMG5, SMG7, SMYD2, SMYD3, SNAI1, SNAP91, SNCA, SNCAIP, SNRPD3, SNTA1, SNX10, SNX12, SNX3, SNX9, SOCS1, SOD1, SORBS1, SORL1, SORT1, SOX9,
SP1, SP100, SP2, SP7, SPAG16, SPAG9, SPART, SPDL1, SPDYA, SPDYC, SPHK1, SPHK2, SPOP, SPRED1, SPRED2, SPRY2, SPTBN4, SQSTM1, SRC, SRCIN1, SREBF1, SRGAP1, SRGAP2, SRGAP3, SRI,
STAT1, STAT3, STAT5B, STAT6, STAU1, STC2, STING1, STK11IP, STK38, STK39, STOM, STRADA, STRN, STRN3, STRN4, STUB1, STX17, STX1A, STX1B, STX8, STXBP1, SUDS3, SUFU, SUMO1, SUMO2,
SUPT5H, SV2A, SYK, SYN1, SYTL1, SYTL2, SYTL3, SYTL4, SYTL5, TAB1, TAF10, TAF7, TAF7L, TAL1, TAMALIN, TANK, TAOK2, TARBP2, TAX1BP1, TBC1D14, TBC1D20, TBC1D21, TBC1D30, TBC1D7, TBL2,
TBP, TCF21, TCF3, TCF7L2, TCIRG1, TCP1, TDG, TEX14, TF, TFAP4, TFPT, TGFB1, TGFBR2, TH, THAP5, THRB, THY1, TICAM1, TIMP1, TIMP2, TIMP3, TIMP4, TIRAP, TMBIM6, TMEM127,
TNF, TNFAIP1, TNFAIP3, TNFRSF10A, TNFRSF14, TNFRSF1A, TNFRSF1B, TNIP1, TNIP2, TNKS2, TNNI3, TNPO1, TNPO2, TOLLIP, TOM1L1, TOM1L2, TOP2A, TOP2B, TOPORS, TOR1AIP1, TOR1AIP2, TP53, TP73, TPCN2, TPR,
TPRKB, TPRN, TPX2, TRADD, TRAF1, TRAF2, TRAF3, TRAF4, TRAF5, TRAF6, TRAK2, TRAP1, TRIB1, TRIB2, TRIB3, TRIM28, TRIM37, TRIM68, TRIO, TRIOBP, TRIP4, TRIP6, TRPC4AP, TRPV4, TSC2,
TSG101, TSKS, TSPAN10, TSPAN14, TSPAN15, TSPAN17, TSPAN33, TSPAN5, TSPYL1, TTN, TUBA1B, TUBB, TULP3, TUT1, TWF2, TWNK, TXNIP, TYSND1, U2AF2, UBC, UBE2A, UBE2B, UBE2C, UBE2F, UBE2G1,
UBE2G2, UBE2H, UBE2I, UBE2J1, UBE2J2, UBE2K, UBE2L3, UBE2M, UBE2N, UBE2NL, UBE2O, UBE2R2, UBE2S, UBE2T, UBE2U, UBE2V2, UBE2W, UBE2Z, UBE4B, UBOX5, UBQLN1, UBXN1, UBXN7, UGT1A1, UGT1A10,
UGT1A7, UHMK1, ULK1, UNC13D, USF1, USP13, USP2, USP22, USP33, USP37, USP6NL, USP7, UTRN, UVSSA, VAPB, VCP, VDAC1, VHL, VPS41, VRK3, VWF, WAC, WAS, WASF1, WASHC1,
WDCP, WDHD1, WDR70, WDTC1, WFS1, WHAMM, WNK1, WWC1, WWC2, WWC3, WWOX, XPO1, XPO5, XPO6, XPO7, XPOT, XRCC1, XRCC5, YBX3, YES1, YTHDC2, YWHAB, YWHAE, YWHAG, YWHAH,
YWHAZ, ZBTB4, ZBTB7A, ZC3HC1, ZFHX3, ZFP36, ZMYM2, ZMYND15, ZNF326, ZNF346, ZNF675, ZNF746, ZNHIT1, ZNHIT6, ZP2, ZP3, ZP4

Set: enzyme binding
Interacting selectively and non-covalently with any enzyme. (Gene Ontology, GO_0019899)
Link: http://amigo.geneontology.org/amigo/term/GO:0019899
